Organism: Rattus norvegicus
Source: Rat Genome Database disease ontology annotations
Evidence codes: ISO sequence orthology; ISS sequence or structural similarity

Genes annotated directly (3):
- Dmpk (DM1 protein kinase): ISO from OMIM; ISO from ClinVar PMID:18414213; ISO PMID:8595416; 1 more
- Ldb3 (LIM domain binding 3): ISO PMID:24878509
- Rbfox2 (RNA binding fox-1 homolog 2): ISO PMID:32109384

Further genes annotated to more specific terms (2):
Pitx2, Hmgn2

Disease: myotonic dystrophy type 1
A myotonic disease that is characterized by progressive muscle wasting and weakness affecting the distal skeletal and smooth muscles of lower legs, hands, neck, and face along with myotonia and cataracts and has material basis in the autosomal dominant inheritance of the DMPK gene containing an expansion of a CTG trinucleotide repeat in the non-coding region.
Identifier: DOID:11722
Synonyms: congenital myotonic dystrophies; congenital myotonic dystrophy; DM; DM1; dystrophia myotonica; dystrophia myotonica 1
Parent terms: is a myotonic disease; is a Nervous System Heredodegenerative Disorders
Child terms with annotated genes: Axenfeld-Rieger syndrome type 1 (2)
